Organism: Drosophila melanogaster
Source: Alliance of Genome Resources curated wild-type expression

Genes expressed here (23):
- Rab11 (Rab11): (pharate adult stage P8, immunohistochemistry) PMID:16155582; (wandering third instar larval stage, immunohistochemistry) PMID:16172984
- Ret (Ret oncogene): (third instar larval stage, RNA in situ) PMID:11158593
- ed (echinoid): (third instar larval stage, immunohistochemistry) PMID:20110316
- sdk (sidekick): (third instar larval stage, immunohistochemistry) PMID:29361567
- alpha-Cat (alpha Catenin): (third instar larval stage, immunohistochemistry) PMID:8501118
- Srrm1 (Serine-arginine repetitive matrix 1): (third instar larval stage, immunohistochemistry) PMID:24907259
- Ten-m (Tenascin major): (wandering third instar larval stage, immunohistochemistry) PMID:9142491
- RapGAP1 (Rap GTPase activating protein 1): (larval stage, immunohistochemistry) PMID:9356476
- kuz (kuzbanian): (third instar larval stage, RNA in situ) PMID:9428413
- CadN (Cadherin-N): (third instar larval stage, immunohistochemistry) PMID:11906210
- Acn (Acinus): (larval stage, in situ reporter) PMID:25332163; (wandering third instar larval stage, immunohistochemistry) PMID:20504956; 1 more
- hh (hedgehog): (wandering third instar larval stage, in situ reporter) PMID:1394430
- stan (starry night): (third instar larval stage, immunohistochemistry) PMID:20110316
- unk (unkempt): (larval stage, immunohistochemistry) PMID:25210733
- hbs (hibris): (third instar larval stage, immunohistochemistry) PMID:22814602
- Larp7 (La related protein 7): (larval stage, immunohistochemistry) PMID:22379134
- Sec15 (Secretory 15): (pharate adult stage P8, immunohistochemistry) PMID:16155582
- nerfin-1 (nervous fingers 1): (third instar larval stage, in situ reporter) PMID:19056518
- Torsin (torsin): (pupal stage P6, immunohistochemistry) PMID:16967506; (pupal stage P7, immunohistochemistry) PMID:16967506
- sca (scabrous): (third instar larval stage, in situ reporter) PMID:8898233
- Jra (Jun-related antigen): (third instar larval stage, protein expression)
- bbg (big bang): (wandering third instar larval stage, immunohistochemistry) PMID:16423565
- Delta (delta): (third instar larval stage, immunohistochemistry) PMID:12747835

Further genes annotated to more specific terms (17):
- boss (bride of sevenless)
- caps (capricious)
- E(spl)mdelta-HLH (Enhancer of split mdelta, helix-loop-helix)
- eEF2 (eukaryotic translation elongation factor 2)
- Kr (Kruppel)
- lz (lozenge)
- mbl (muscleblind)
- Mmp2 (Matrix metalloproteinase 2)
- pnt (pointed)
- psq (pipsqueak)
- ro (rough)
- salm (spalt major)
- sens (senseless)
- seq (sequoia)
- sev (sevenless)
- sina (seven in absentia)
- twit (target of wit)

Structure: ommatidial precursor cluster
A cluster of cells in the eye-disc that is the precursor to an adult ommatidium. Eventually there are approximately 750 ommatidial precursor clusters per eye-disc, the first forming at approximately 70hrs before pupation along the morphogenic furrow. A new row of adult ommatidial precursors then emerges from the morphogenic furrow roughly every 1.5 hours.
Identifier: FBbt:00001770
Parent terms: is a primordium; part of eye disc posterior to the morphogenetic furrow
Child terms with annotated genes: five-cell ommatidial precursor cluster (2); four cone-cell ommatidial precursor cluster (1); early ommatidial precursor cluster (5); eye photoreceptor precursor cell (14)
